adenylate cyclase-activating dopamine receptor signaling pathway
Caenorhabditis elegans, Gene Ontology annotations

An adenylate cyclase-activating G protein-coupled receptor signaling pathway initiated by dopamine binding to its receptor, and ending with the regulation of a downstream cellular process.

Identifier: GO:0007191
Synonyms: dopamine receptor, adenylate cyclase activating pathway; dopamine receptor, adenylyl cyclase activating pathway
Parent terms: is a adenylate cyclase-activating G protein-coupled receptor signaling pathway; is a G protein-coupled dopamine receptor signaling pathway
Aspect: biological process
Evidence codes: IBA biological aspect of ancestor; IDA direct assay

Genes annotated directly (4):
- dop-1 (Dopamine receptor 1): involved in, IDA PMID:14739932
- gsa-1 (Guanine nucleotide-binding protein G(s) subunit alpha): involved in, IBA
- gpa-17 (G Protein, Alpha subunit): involved in, IBA
- dop-4 (Dopamine receptor 4): involved in, IDA PMID:16001968
